Disease: hyperphosphatasia with impaired intellectual development syndrome 4
Species: Homo sapiens
Database: GenCC gene-disease validity submissions
Identifier: MONDO:0014318

Genes (1):
- PGAP3 (post-GPI attachment to proteins phospholipase 3): definitive (autosomal recessive, ClinGen) PMID:23615438 PMID:24439110; strong (autosomal recessive, Labcorp Genetics (formerly Invitae)) PMID:2443911 PMID:24439110; definitive (autosomal recessive, G2P) PMID:24439110; strong (autosomal recessive, PanelApp Australia) PMID:24439110 PMID:29620724
